GO term: tRNA (N(6)-L-threonylcarbamoyladenosine(37)-C(2))-methylthiotransferase activity
Species: Rattus norvegicus
Database: Gene Ontology annotations
Description: Catalysis of the reaction: N(6)-L-threonylcarbamoyladenosine(37) in tRNA + [sulfur carrier]-SH + AH2 + 2 S-adenosyl-L-methionine = 2-methylsulfanyl-N(6)-L-threonylcarbamoyladenosine(37) in tRNA + [sulfur carrier]-H + 5'-deoxyadenosine + L-methionine + A + S-adenosyl-L-homocysteine + 2 H+.
Identifier: GO:0035598
Synonyms: N6-threonylcarbomyladenosine methylthiotransferase activity; t6A methylthiotransferase activity
Parent terms: is a methylthiotransferase activity; is a catalytic activity, acting on a tRNA
Aspect: molecular function
Evidence codes: IBA biological aspect of ancestor; IEA electronic annotation; ISO sequence orthology

Genes annotated directly (1):
- Cdkal1 (CDKAL1 threonylcarbamoyladenosine tRNA methylthiotransferase): enables, IEA; IBA; ISO
